Positive regulators of hippo signaling pathway (SWH-P)
Drosophila melanogaster, FlyBase signaling pathways

Identifier: FBgg0000912
Parent terms: subgroup of Hippo signaling pathway (SWH)

Members (40):
- 14-3-3epsilon (14-3-3epsilon)
- 14-3-3zeta (14-3-3zeta)
- crb (crumbs)
- Csk (C-terminal Src kinase)
- Cul4 (Cullin 4)
- DCAF12 (DDB1 and CUL4 associated factor 12)
- dco (discs overgrown)
- ds (dachsous)
- ed (echinoid)
- ex (expanded)
- Fbxl7 (F-box and leucine-rich repeat protein 7)
- ft (fat)
- Git (G protein-coupled receptor kinase interacting ArfGAP)
- Hipk (Homeodomain interacting protein kinase)
- hppy (happyhour)
- Hsc70-3 (Heat shock protein 70 cognate 3)
- kibra (kibra)
- l(2)gl (lethal (2) giant larvae)
- Leash (leash)
- lig (lingerer)
- Mer (Merlin)
- mir-7 (mir-7 stem loop)
- mir-8 (mir-8 stem loop)
- msn (misshapen)
- Pax (Paxillin)
- Pez (Pez)
- Pka-C1 (Protein kinase, cAMP-dependent, catalytic subunit 1)
- pll (pelle)
- pod1 (pod1 coronin)
- Prp4k (Pre-mRNA processing factor 4 kinase)
- ptc (patched)
- Ptp61F (Protein tyrosine phosphatase 61F)
- pyd (polychaetoid)
- Rae1 (Rae1)
- Rox8 (Rox8)
- RtGEF (Rho-type guanine nucleotide exchange factor)
- Schip1 (Schwannomin interacting protein 1)
- Tao (Tao)
- Tsc1 (Tsc1)
- Vap33 (VAMP-associated protein 33kDa)
